ESX1 (ESX homeobox 1)
Homo sapiens, ChEA3, Enrichr query co-occurrence library

Content: the 300 genes that most often appear with the factor in gene lists submitted for enrichment analysis

Co-occurring genes (296):
TINAGL1 ZIC3 NRK FOXG1 CITED1 FOXA1 FZD9 SLC6A2 GPR50 DUSP9 POU4F2 RNF128 DLEC1 PCDH19 TFAP2C CACNA1A EN1 HAND1 UBA2 FOXA2 OTX2 DLK1 BHLHE40 MSX2 KLF4
DLX3 ELF4 NUP62CL TBX3 POU4F1 PITX2 GATA3 EOMES GATA4 ALX4 PAX3 EN2 GATA2 SOX3 SOX9 FOXF2 LMX1A GBX2 LOXL2 TBX4 NR5A1 CDX2 MAF ANK1 NCOA3
EMX2 PTP4A3 POU3F3 WT1 IRS4 TAF7L LHX9 HS6ST2 DMRT1 PAX6 CDH15 S100G TBX18 HIC1 ESRRB FOXQ1 DMRT3 TFAP2A LHX6 TBX15 PHOX2B SLC7A3 BARX1 MAP7D2 JUN
TBX20 GATA6 OSER1 DUSP29 MBNL3 FOXD1 WNT7B GFI1 HOXD13 DMRTA2 ALX1 FST GLI2 LHX2 CXCL10 HTR2C HMGA2 HOXC13 PRRX1 TSC22D3 HOXD8 HEY1 LGALS12 TAC1 HOXB13
HOXB9 FOS BMP2 POU3F1 PLAGL1 HOXD11 CTCFL ZIC1 MECOM SOX2 MNX1 ARHGAP6 GSC ATF3 DLX2 MAFB ONECUT1 PPP2R2C DLX6 LONRF3 CBLN1 OTX1 IRX4 ISL1 SOX7
SMIM29 KIF26B LMX1B INSM1 LPAR1 PAX7 FGF13 DCAF12L1 PITX1 PRRX2 LEF1 MSX1 KLHL13 EFNB1 FOXC1 KRT7 NPTX2 ASCL2 DPYSL2 SCML2 ARHGAP36 DSP KRT8 SALL3 CCN2
HOXD9 ELAVL2 MEST H19 PRDM1 LGALSL PLPPR3 SOX17 XK C1QTNF1 SP8 FOXD3 PTHLH ETS1 GPC4 NALF2 MYCN IRX1 KRT18 ELF3 EFNA2 SALL1 SLITRK2 OSR2 GPRC5A
HTRA1 POU2F3 KLF8 MYB FHL2 IGF2 FLI1 ISLR2 ALDH1A2 ONECUT3 LAMA1 NFATC1 MEIS2 NFATC2 ADH7 HMX1 HOXA9 COL4A2 PLAC1 CELSR1 SIM2 SNAI2 TBX1 EYA2 PRDM16
AQP3 CDKN2A CDH13 EGR3 EGR1 ESRRG PCSK1N GRB10 THBS1 ESPN POU3F2 LHFPL3 FGFR1 ISL2 TRPM2 GDF15 MRTFA TBX5 MMP25 CRABP1 SGK1 RFX4 LBX1 HOXA7 CLDN4
CDH19 HOXA10 IRX3 FOXB1 GPC3 NPTX1 COL2A1 TLX1 HOOK1 GPAT3 VAX2 EMX1 FGFR2 KCNH4 GLIS3 ANKRD1 CCN1 PROM1 PXDN PKNOX2 ZBTB33 LHX1 GLI3 HESX1 SLC38A4
COL5A1 SNAI1 PCDH10 HOXA1 SOX6 NR2F2 PTCHD1 CHST7 SIM1 MEIS1 TLX3 CPNE1 SLIT2 HMX2 EBF1 SCIN SIX1 CRTAC1 TWIST2 FOXE1 HS3ST1 CEBPA PCDHB16 SOX14 AFF2
GPM6B MAMLD1 MORC4 AURKB HOXB7 IRX2 CYP26A1 ERBB4 HOXD1 MOCOS CCND2 RGMA LMO1 BCOR POU3F4 HNF1B TBX2 PAEP CDKN1A PROX1 CHD6
